Organism: Homo sapiens
Source: Enrichr library PFOCR Pathways 2023
Set type: genes read from a pathway figure of a published paper
Resource: https://pfocr.wikipathways.org/

Genes (9):
MTOR, PDK1, PLD1, PTEN, RHEB, RICTOR, RPS6, TSC1, TSC2

Gene list: PMC5298863 F4
Study: PMC5298863
